FHF complex
Rattus norvegicus, Gene Ontology annotations

A protein complex that is composed of AKTIP/FTS, FAM160A2/p107FHIP, and one or more members of the Hook family of proteins, HOOK1, HOOK2, and HOOK3. The complex is thought to promote vesicle trafficking and/or fusion, and associates with the homotypic vesicular sorting complex (the HOPS complex).

Identifier: GO:0070695
Parent terms: is a protein-containing complex; part of cytoplasm
Aspect: cellular component
Evidence codes: IBA biological aspect of ancestor; IEA electronic annotation; ISO sequence orthology; ISS sequence or structural similarity

Genes annotated directly (5):
- Aktip (AKT interacting protein): part of, ISS; ISO
- Fhip1b (FHF complex subunit HOOK interacting protein 1B): part of, ISS; IBA; ISO
- Hook1 (hook microtubule-tethering protein 1): part of, ISO
- Hook2 (hook microtubule-tethering protein 2): part of, ISO
- Hook3 (hook microtubule-tethering protein 3): part of, IEA; ISO
